Organism: Mus musculus
Source: Enrichr library SILAC Phosphoproteomics
Set type: proteins whose phosphorylation changes after a perturbation
Resource: http://amp.pharm.mssm.edu/lib/keacommandline.jsp

Genes (63):
- Uba1 (ubiquitin-like modifier activating enzyme 1)
- Pik3ca (phosphatidylinositol-4,5-bisphosphate 3-kinase catalytic subunit alpha)
- Sh3pxd2a (SH3 and PX domains 2A)
- Gab2 (growth factor receptor bound protein 2-associated protein 2)
- Tns3 (tensin 3)
- Gsk3b (glycogen synthase kinase 3 beta)
- Epha4 (Eph receptor A4)
- Dennd2b (DENN domain containing 2B)
- Nck2 (non-catalytic region of tyrosine kinase adaptor protein 2)
- Ctnnd1 (catenin delta 1)
- Shc1 (src homology 2 domain-containing transforming protein C1)
- Ptk2 (PTK2 protein tyrosine kinase 2)
- Spry1 (sprouty RTK signaling antagonist 1)
- Pard3 (par-3 family cell polarity regulator)
- Ldlr (low density lipoprotein receptor)
- Tgfb1i1 (transforming growth factor beta 1 induced transcript 1)
- Ophn1 (oligophrenin 1)
- Rasa1 (RAS p21 protein activator 1)
- Tjp1 (tight junction protein 1)
- Nectin2 (nectin cell adhesion molecule 2)
- Pdgfrb (platelet derived growth factor receptor, beta polypeptide)
- Ephb3 (Eph receptor B3)
- Vav3 (vav guanine nucleotide exchange factor 3)
- Laptm4a (lysosomal-associated protein transmembrane 4A)
- Lpp (LIM domain containing preferred translocation partner in lipoma)
- Itsn2 (intersectin 2)
- Ptpn11 (protein tyrosine phosphatase, non-receptor type 11)
- Anks1 (ankyrin repeat and SAM domain containing 1)
- Cttn (cortactin)
- Spred2 (sprouty-related EVH1 domain containing 2)
- Plcg1 (phospholipase C, gamma 1)
- Pik3r1 (phosphoinositide-3-kinase regulatory subunit 1)
- Pxn (paxillin)
- Megf10 (multiple EGF-like-domains 10)
- Mapk7 (mitogen-activated protein kinase 7)
- Mapk1 (mitogen-activated protein kinase 1)
- Tnk2 (tyrosine kinase, non-receptor, 2)
- RAB1
- Pik3r2 (phosphoinositide-3-kinase regulatory subunit 2)
- Ephb4 (Eph receptor B4)
- Abi1 (abl interactor 1)
- Arhgap12 (Rho GTPase activating protein 12)
- Prag1 (PEAK1 related kinase activating pseudokinase 1)
- Fer (FER tyrosine kinase)
- Kirrel1 (kirre like nephrin family adhesion molecule 1)
- Dcbld2 (discoidin, CUB and LCCL domain containing 2)
- Erbb2 (erb-b2 receptor tyrosine kinase 2)
- Zdhhc8 (zinc finger, DHHC domain containing 8)
- Tns1 (tensin 1)
- Inppl1 (inositol polyphosphate phosphatase-like 1)
- Fgfr1 (fibroblast growth factor receptor 1)
- Git2 (GIT ArfGAP 2)
- Dennd2a (DENN domain containing 2A)
- Peak1 (pseudopodium-enriched atypical kinase 1)
- Nedd9 (neural precursor cell expressed, developmentally down-regulated gene 9)
- Tjp2 (tight junction protein 2)
- Dok1 (docking protein 1)
- Cbl (Cbl proto-oncogene)
- Arhgap35 (Rho GTPase activating protein 35)
- Egfr (epidermal growth factor receptor)
- Fyn (Fyn proto-oncogene, Src family tyrosine kinase)
- Prkcd (protein kinase C, delta)
- Mapk14 (mitogen-activated protein kinase 14)

Gene list: up PDGF PTP1B KO vs wt MEF (Mouse) [18515860]
Study: PMID:18515860
